Compound: SOTALOL
Species: Homo sapiens
Database: Probes & Drugs

Targets (7):
- ADRB3 (adrenoceptor beta 3): biochemical pActivity 5.14
- GLA (galactosidase alpha): biochemical pActivity 6.75
- ADRB2 (adrenoceptor beta 2): biochemical pActivity 5.14
- LMNA (lamin A/C): biochemical pActivity 5.25
- ADRB1 (adrenoceptor beta 1): biochemical pActivity 5.14
- BLM (BLM RecQ like helicase): biochemical pActivity 6.05
- KCNH2 (potassium voltage-gated channel subfamily H member 2): blocker, inhibitor; drug target
